GO term: positive regulation of Schwann cell differentiation
Species: Mus musculus
Database: Gene Ontology annotations
Description: Any process that activates or increases the frequency, rate or extent of Schwann cell differentiation.
Identifier: GO:0014040
Synonyms: up regulation of Schwann cell differentiation; up-regulation of Schwann cell differentiation; upregulation of Schwann cell differentiation
Parent terms: is a regulation of Schwann cell differentiation; is a positive regulation of glial cell differentiation
Regulates: positively regulates Schwann cell differentiation
Aspect: biological process
Evidence codes: IMP mutant phenotype; ISO sequence orthology

Genes annotated directly (4):
- Rela (Rela proto-oncogene, NFKB subunit): involved in, ISO
- Dicer1 (dicer 1, ribonuclease type III): involved in, IMP PMID:20463238; IMP PMID:20805985
- Bag1 (BCL2-associated athanogene 1): involved in, ISO
- Egr2 (early growth response 2): involved in, IMP PMID:10068633
